Organism: Homo sapiens
Source: Enrichr library MAGMA Drugs and Diseases
Set type: genes mapped to variants associated with a trait
Resource: https://github.com/nybell/drugsets/tree/main/DATA/GENESETS

Genes (9):
CYP1A2, FURIN, HSD17B10, MAPK11, MAPK12, MAPK13, MAPK14, TGFB1, TNF

Set: TGF Beta Receptor Inhibitor
